future midbrain lateral wall
Mus musculus, Alliance of Genome Resources curated wild-type expression

Identifier: EMAPA:16474
Parent terms: part of future midbrain
Child terms with annotated genes: future midbrain ventricular layer (1)
Aspect: anatomical structure

Genes expressed here (8):
- Epha5 (Eph receptor A5): (TS15, RNA in situ) PMID:9221918
- Naip1 (NLR family, apoptosis inhibitory protein 1): (TS15, RNA in situ) PMID:11930148
- Ebf2 (early B cell factor 2): (TS15, RNA in situ) PMID:9389446
- Fgf8 (fibroblast growth factor 8): (TS15, RNA in situ) PMID:7768185
- Wnt1 (WNT family member 1): (TS15, RNA in situ) PMID:12242712
- Ebf3 (early B cell factor 3): (TS15, RNA in situ) PMID:9389446
- Ebf1 (early B cell factor 1): (TS15, RNA in situ) PMID:9389446
- Sp5 (trans-acting transcription factor 5): (TS16, RNA in situ) PMID:11231070

Further genes annotated to more specific terms (1):
Tacc1
